Organism: Homo sapiens
Source: Enrichr library Virus-Host PPI P-HIPSTer 2020
Set type: human proteins that interact, or are predicted to interact, with a virus or viral protein
Resource: http://phipster.org/

Genes (61):
PSMD4, VCPIP1, NUDT2, HGS, APP, MAP3K1, YWHAG, ELAVL1, EPS15, YWHAZ, BAG3, NUDT14, UBC, RAD23B, EVL, STAT3, MYH9, NPM1, UIMC1, GRB2, VCAM1, SFN, NUDT1, ATM, B2M,
NUDT16, YWHAQ, UBD, STAT1, SMAD3, BRCA1, CD8A, SUMO2, ATXN3, CDK2, WASF1, YWHAE, TBP, ARHGEF4, SUMO1, YWHAH, YWHAB, NUDT21, PFAS, PSMB5, EZR, SQSTM1, ARHGEF11, FASLG, FN1,
SRPK2, EGFR, MSN, PDE4D, NUDT16L1, IDI1, DIAPH1, SRC, NUDT8, CSNK2A1, TRIM28

Gene list: Yaba-like disease virus 86R protein (gene: 86R)
